oligosaccharyltransferase complex A
Canis lupus familiaris, Gene Ontology annotations

An oligosaccharyltransferase complex that contains STT3A as the catalytic subunit.

Identifier: GO:0160226
Synonyms: OST-A
Parent terms: is a oligosaccharyltransferase complex
Aspect: cellular component
Evidence codes: IEA electronic annotation

Genes annotated directly: part of, IEA (4):
- DAD1 (defender against cell death 1)
- KRTCAP2 (keratinocyte associated protein 2)
- RPN1 (ribophorin I)
- STT3A (STT3 oligosaccharyltransferase complex catalytic subunit A)
